# PMC7053507-Data Sheet 1.docx-3-Up-regulated Network

Organism: Homo sapiens
Source: Enrichr library Rummagene signatures
Set type: gene sets mined from supplementary tables of open-access papers
Resource: https://rummagene.com/

Labelled up (102):
- KRAS (KRas proto-oncogene, GTPase)
- ITGA3 (integrin subunit alpha 3)
- CCS (copper chaperone for superoxide dismutase)
- UGGT2 (UDP-glucose glycoprotein glucosyltransferase 2)
- DHFR (dihydrofolate reductase)
- ACTN1 (actinin alpha 1)
- VCAM1 (vascular cell adhesion molecule 1)
- COL5A2 (collagen type V alpha 2 chain)
- CFB (complement factor B)
- CFI (complement factor I)
- CNN3 (calponin 3)
- CD9 (CD9 molecule)
- SOD3 (superoxide dismutase 3)
- THBS2 (thrombospondin 2)
- COL1A1 (collagen type I alpha 1 chain)
- LAMB2 (laminin subunit beta 2)
- VIM (vimentin)
- MMP2 (matrix metallopeptidase 2)
- ANXA8L1 (annexin A8 like 1)
- KLF5 (KLF transcription factor 5)
- H2BC5 (H2B clustered histone 5)
- LAMB3 (laminin subunit beta 3)
- SPARC (secreted protein acidic and cysteine rich)
- HGF (hepatocyte growth factor)
- CAP2 (cyclase associated actin cytoskeleton regulatory protein 2)
- DHFR2 (dihydrofolate reductase 2)
- COL3A1 (collagen type III alpha 1 chain)
- ANXA11 (annexin A11)
- TIMP1 (TIMP metallopeptidase inhibitor 1)
- CLIC1 (CLIC family member 1)
- TAGLN (transgelin)
- AK2 (adenylate kinase 2)
- FBLN1 (fibulin 1)
- GLI2 (GLI family zinc finger 2)
- SEPTIN6 (septin 6)
- HSPG2 (heparan sulfate proteoglycan 2)
- FILIP1L (filamin A interacting protein 1 like)
- PLOD2 (procollagen-lysine,2-oxoglutarate 5-dioxygenase 2)
- ITGAD (integrin subunit alpha D)
- LGALS1 (galectin 1)
- COL1A2 (collagen type I alpha 2 chain)
- H3C13 (H3 clustered histone 13)
- COL4A1 (collagen type IV alpha 1 chain)
- CSNK2B (casein kinase 2 beta)
- PLAT (plasminogen activator, tissue type)
- S100A10 (S100 calcium binding protein A10)
- ANXA8 (annexin A8)
- ITGB4 (integrin subunit beta 4)
- LOXL2 (lysyl oxidase like 2)
- TUBA4A (tubulin alpha 4a)
- CAV1 (caveolin 1)
- H3C2 (H3 clustered histone 2)
- NPM3 (nucleophosmin/nucleoplasmin 3)
- SERPINH1 (serpin family H member 1)
- FLNB (filamin B)
- CAV2 (caveolin 2)
- ANXA1 (annexin A1)
- EEF1D (eukaryotic translation elongation factor 1 delta)
- S100A11 (S100 calcium binding protein A11)
- FBN1 (fibrillin 1)
- IGFBP6 (insulin like growth factor binding protein 6)
- LAMA5 (laminin subunit alpha 5)
- CAPN2 (calpain 2)
- ATP1B1 (ATPase Na+/K+ transporting subunit beta 1)
- POSTN (periostin)
- XRCC5 (X-ray repair cross complementing 5)
- H1-2 (H1.2 linker histone, cluster member)
- ILF3 (interleukin enhancer binding factor 3)
- RHOC (ras homolog family member C)
- ITGA6 (integrin subunit alpha 6)
- ANXA3 (annexin A3)
- COL6A3 (collagen type VI alpha 3 chain)
- LUM (lumican)
- ANXA6 (annexin A6)
- ANXA7 (annexin A7)
- H2AC4 (H2A clustered histone 4)
- LAMC1 (laminin subunit gamma 1)
- IER3 (immediate early response 3)
- EEF1B2 (eukaryotic translation elongation factor 1 beta 2)
- ADGRL2 (adhesion G protein-coupled receptor L2)
- H3C15 (H3 clustered histone 15)
- CD248 (CD248 molecule)
- H3C14 (H3 clustered histone 14)
- A2M (alpha-2-macroglobulin)
- H2AC8 (H2A clustered histone 8)
- CFH (complement factor H)
- ANXA5 (annexin A5)
- LAMA2 (laminin subunit alpha 2)
- ITGB5 (integrin subunit beta 5)
- LAMA4 (laminin subunit alpha 4)
- CALR (calreticulin)
- ITGB1 (integrin subunit beta 1)
- COL4A2 (collagen type IV alpha 2 chain)
- VCAN (versican)
- MFAP2 (microfibril associated protein 2)
- SERPINE1 (serpin family E member 1)
- ELN (elastin)
- ABCC9 (ATP binding cassette subfamily C member 9)
- TIMP3 (TIMP metallopeptidase inhibitor 3)
- H2BC13 (H2B clustered histone 13)
- ITGA5 (integrin subunit alpha 5)
- COPA (coat protein complex I subunit alpha)

Study: PMC7053507
